# positive regulation of DNA-templated transcription, elongation (GO:0032786)

Organism: Caenorhabditis elegans
Source: WormEnrichr library GO Biological Process 2018
Set type: genes annotated to a Gene Ontology biological process

Genes (12):
cdc-73, cdk-12, cdk-9, elc-1, elc-2, emb-5, F54F7.10, gtf-2F2, leo-1, sig-7, spt-16, thoc-5
